# somatic motor neuron differentiation

Organism: Danio rerio
Source: Gene Ontology annotations
Aspect: biological process
Evidence codes: IMP mutant phenotype

The process in which neuroepithelial cells in the neural tube acquire specialized structural and/or functional features of somatic motor neurons. Somatic motor neurons innervate skeletal muscle targets and are responsible for transmission of motor impulses from the brain to the periphery. Differentiation includes the processes involved in commitment of a cell to a specific fate.

Genes annotated directly (4):
- smo (smoothened, frizzled class receptor): acts upstream of or within, IMP PMID:11493557; IMP PMID:11566855
- notch1a (notch receptor 1a): acts upstream of or within, IMP PMID:9007237
- dld (deltaD): acts upstream of or within, IMP PMID:9007237
- tbx6 (T-box transcription factor 6): acts upstream of or within, IMP PMID:9007237

Identifier: GO:0021523
Parent terms: is a spinal cord motor neuron differentiation
